Compounds and their targets, DrugCentral
Organism: Echinococcus granulosus

albendazole: Tubulin (C4PKY4|C4PKZ2|C4PKZ6; inhibitor; mechanism of action; structural)
mebendazole: Tubulin (C4PKY4|C4PKZ2|C4PKZ6; inhibitor; mechanism of action; structural)
thiabendazole: Tubulin (C4PKY4|C4PKZ2|C4PKZ6; inhibitor; mechanism of action; structural)
